Organism: Homo sapiens
Source: Harmonizome dataset DepMap CRISPR Gene Dependency
Set type: cell line
Association: gene-cell line associations by sensitivity of cell line to gene knockdown
Measurement: relative cell proliferation

Genes (923):
ZNF804A, ZNF334, AFF2, DTX3L, FAM13A, FNDC9, FIGN, RUNX1T1, TLR1, HOXA4, RUSF1, BBIP1, CUX1, PIK3R5, RASGRP3, PIK3CG, PROM1, CADM3, GRIA4, TGM6, PGLYRP2, TMEM156, ZNF439, FERD3L, GRM8,
PTH1R, NLRP4, KRTAP20-3, GLRX2, CRISP3, GMIP, C20orf96, FHOD1, F2RL1, NNT, KRTCAP3, ANXA1, GSG1, FMC1, SCRN1, JADE2, MLLT10, TMTC4, CHD9, SH3BGRL, SDS, PNPLA5, OR6P1, PODNL1, CHM,
UCK2, AWAT1, CEP72, ARMCX1, PCDHGB6, SCN2B, CCR2, ENPP6, HACD3, GLIPR2, MYBPC1, SERPINB10, C8orf58, ACP2, ICOSLG, PARP8, KL, PCDHGA11, C8A, ADCY3, CFAP36, SEMA4D, FYB1, TRAK1, GZMB,
ITSN2, SALL4, SHCBP1L, PRAMEF12, TBC1D25, MIMS2, REG1B, WASHC2A, ADGRF4, OR7D2, MYPN, FGD6, CEP76, AGTR2, SERPINB9, TMEM158, PLEKHF2, ZSCAN29, H1-6, SRGAP3, TK1, TTLL1, RHBDD2, DAOA, PIF1,
IL1B, C15orf62, PI4K2B, PLIN5, WNT11, ETNPPL, SLFN13, PDE5A, SMIM5, MAB21L3, SWAP70, SLFN12L, CHST11, TUBB6, TMTC1, GNPDA2, DENND5A, MEF2B, SRRM5, GNG13, GPR65, TDRD5, ADA2, MIA, DNAH2,
ELOVL6, TMEM273, C1QTNF5, NLRP2, CHCHD7, BCL6, CRB2, SORBS3, CCDC181, C2CD2, TMEM131L, DYTN, RTCA, NSMF, SEMA3C, EAF2, SLIT3, ITGB6, HESX1, MCIDAS, KRTAP19-8, LRRC7, SAPCD1, PLA2G15, F2RL3,
KLHL27, LVRN, ZNF195, HDHD3, SLC35G5, F5, PRR23B, PTGR3, GLCCI1, TCF4, RFX4, ZNF266, CABLES1, NDRG1, IYD, RTP2, MEP1A, SHOC1, ALDOB, HTN1, NALF2, SIX3, CHN1, LXN, AVEN,
SUMF1, AKR1C4, YLPM1, OPRD1, TAS2R50, POU2AF1, TSHZ2, ARHGEF2, PRMT2IP, PRAMEF14, PDZD8, ZNF597, IGFBP7, PGAP4, PTPRU, SSC4D, CD93, RRP8, CLVS1, PLXDC1, NUDCD1, OLFM2, MAP2, FAM124A, ANKRD53,
VRK3, DIAPH1, ZNF850, DACT3, PRSS8, AQP1, FSCB, CCT6B, CDH9, SIX6, ECT2L, SCN1A, THBS4, PPIL6, DLG2, AQP3, SLC31A2, RAB15, LGALS4, SOCS6, EGFL7, TMT1A, RAPGEF4, GPT, ADGRE5,
OR5AS1, ZNF134, LYPD2, EBF1, CHRNA7, CTSV, BBX, EXD1, CORO1B, MND1, FAM107A, CPNE3, TBC1D15, RASD2, AQP6, EIF4A2, TNNI3K, C3orf22, VPS33B, ZC3H12C, SENP5, CFAP126, ZIM2, SLC25A48, UNC5C,
UBXN2A, C21orf140, DYRK2, ZDHHC20, IFT88, LPXN, LAP3, COA8, SIN3B, NDEL1, KALRN, MMP9, MFSD6, ZNF507, NFKBID, DAND5, FHDC1, CLEC14A, AKAP6, GFI1B, SLC15A2, ZIC1, AKT2, SLC52A1, GPR137C,
ATP2B2, CPS1, SREBF2, PAFAH1B3, FBXO7, TBC1D16, ATXN2, PCDHB6, KCTD4, TMOD4, ADM5, DEGS2, ZNF93, KRTAP6-1, ZNF777, TEX29, DBNL, DYNC1LI1, JAG2, UNC80, KCNQ5, TFF3, SLC61A1, CSRNP3, SPEN,
TTLL9, H2BC7, NEU1, CNTN1, DDX60, TCL1A, ANKH, L2HGDH, GNA13, TRIM25, CMKLR2, AREL1, RCBTB2, ALOX12, SLC60A2, EPHB4, NRN1, SLC25A46, OR8B3, WNT9B, KCTD7, SH3GL1, NCK1, SH3BP4, CNTNAP4,
KCNK10, ZNF552, KLHL29, RMDN1, OSBP2, OR13A1, ZNF83, SEMA3D, GABRB3, AMOTL2, TNN, CES5A, OR5B21, DCT, GDPD5, IQCN, GRIN3A, BTBD6, TMEM247, MTX3, SPDEF, TEKT1, CASK, ZBTB8B, CCDC160,
ICOS, TRIP12, MAPT, TRIM56, SLC44A1, FSIP1, RHOBTB3, TMEM177, TEX14, OR51V1, CLEC12A, MACC1, PCDH1, EFNB3, PSMB11, KMT2E, FAN1, GPR161, IBTK, BMPER, JAG1, GABBR2, LMTK2, MYL4, TRIM68,
KRT12, SOAT2, TTC17, PIGM, CLBA1, RGS5, ACTA1, P2RY12, IL2RA, OR4C6, PPARA, ANGPTL2, VAX2, FNIP1, ZFYVE28, OR51A7, SLC35G2, MOB1B, SDR39U1, COL5A1, PSEN2, AHSG, IAH1, RHEBL1, PIAS1,
BCL2L11, EFCAB5, ELOVL1, MME, PPM1F, RS1, PIM1, GRIK3, EPHX2, OR6C4, APCDD1, ZSCAN32, TUB, DNAJC5B, THAP8, GLOD4, ATRX, SKIC3, LHX4, GALR1, ME1, SPICE1, NLRP8, LCNL1, POGLUT2,
NOMO2, MSRB1, RYR2, NBL1, NUPR2, ST7, PKNOX2, ING4, NECTIN1, OR2K2, TJP3, DRC9, THEMIS2, BCOR, CLN3, COBL, B4GALNT4, PRPF40B, ADGRG1, GNG10, TRAF1, SSH2, ZBBX, RNF10, SEMA6C,
DIRAS3, NDRG3, AFP, ZBTB44, ABHD18, U2AF1L4, OR8I2, ZNF614, NLRP7, CCNE1, NAIF1, BRD3, CFAP20DC, OR4N5, NAGA, IQCB1, FBLN2, NXPE2, PINK1, KRT33B, PCDH18, UBL7, MAML1, ALKBH3, ZMAT4,
CLPB, BLNK, CFAP210, OR5B3, TLK1, ZSWIM6, EFNB2, LIPM, RTKN2, SPATA22, STAP1, LYG1, PDE7A, GPS2, SERPINB7, DTNA, CDC20B, PCDHB2, RAD18, KREMEN1, KBTBD3, FAM209B, SCN9A, H2AP, CMTM6,
ATP9A, LGALS14, PRSS58, STEAP2, ZNF600, HES3, TOPAZ1, MACO1, IWS1, MS4A10, EYA3, HTATIP2, BEND2, GARIN5A, DEFB118, FBXO36, MAGEH1, ANXA4, LCP1, PCYOX1L, SPHKAP, CATIP, DUOX2, TRPC1, AFF4,
DGKA, FYTTD1, UBQLN1, EEF1AKMT2, OR5T1, DOCK3, DGKH, ANKRD37, IL15RA, NTHL1, CBFA2T3, ABCA1, ETV3, CFAP77, OR5M8, TEKTIP1, SIDT2, SCGB1D4, ZNF343, SDR42E1, PCDHGB4, ACOT9, WDSUB1, PRSS36, PCDH19,
SPIN3, MBNL1, LSMEM2, MLN, ZBED2, FAM117A, ZNF469, MDH2, OR2V1, DUOXA2, CHMP4C, THBS1, GSTA5, BTN3A3, MYO7A, XIRP2, KIF1A, MMRN1, UTRN, USP34, IRF5, PCDH15, SLC5A11, MPC2, APOA4,
UBE2J2, OR1D5, BTBD9, UNKL, OR1L4, GRIK5, TCEA2, MYH3, ATP4B, ZDHHC19, MAP2K7, CYP4B1, IL1RAPL2, CA10, SP2, ARMH3, KRTAP16-1, CD52, NAPSA, KDM2B, RAB12, MPO, SMIM18, CABIN1, ESYT1,
TMEM59, NCKIPSD, GARRE1, SLC43A3, WNT5A, FREM3, PDZK1, WFDC5, RTN1, NXPH1, PCMTD1, LHFPL1, MGST3, C6orf89, CCL4, ANKRD30B, KNSTRN, FAM184A, HKDC1, RGS10, VWA2, TMEM86B, LAMA4, DCAF10, ANKRD31,
LIX1L, CASP14, TMED3, ARSF, CDK2AP2, CCDC85C, NCF2, PRRG1, CA5B, ZC3HC1, RAB11A, ZNF268, CAP2, ZNF519, SYCE1, SIRT3, AP5Z1, OR5M11, SOWAHB, HCLS1, CEL, TCF21, GABRA6, TMEM232, REM1,
BANK1, OR6N2, ABCC3, WDR76, TMEM225, TUBB1, OR2M5, TNPO2, TPK1, CAV2, CPT1C, CCND3, RBP5, SLC46A3, KLHDC7A, TFAP2E, PIP5K1C, RALA, SCGB2A1, CLN6, TMEM200A, SELENOW, FAM187B, EZH1, RCOR1,
PLEKHA6, CPNE6, GUCA1B, HAAO, PCDHGA10, NAB2, GOLGA3, OSMR, EPHB1, OR6Y1, OR5W2, NICN1, ECHDC2, TANGO2, CSNK1G1, ZNF341, EFCAB7, DBF4B, VSTM2B, RBM5, KCNJ5, PDLIM2, NUDT6, C10orf105, FN3KRP,
ZSCAN10, CENPX, PHYHIPL, DEFB114, SLC2A3, NTN1, OVGP1, CDH5, SLC19A2, CLEC3B, DIS3L, SOWAHC, PYGB, CLSTN2, FLT1, ANKDD1B, HOXA7, ANKRD22, RTL3, VSIG8, PCDHA2, MAST2, NANOS3, GLRX, CRIP3,
SLC13A5, LRRN1, ITGA8, SETD2, PPP1R1C, POU5F2, TXNDC2, TM4SF20, LYZ, GABPB2, ZFAND2B, CD3D, CACNA1G, TAF4, DESI2, MTA3, KHDC4, DNAJB12, ZNF793, ZFP37, VILL, TADA1, TMPRSS11F, MRTFB, ENOX2,
HMGXB4, C8orf88, FOXO3, TRERF1, SPATA31A1, LAMTOR1, LAMA2, CD58, CD79B, ZRANB2, HLA-DQA2, FOXN3, PSIP1, CHTF18, BEND6, CDON, HSPA4L, ASXL3, ALPK2, DEPP1, GTF2H5, RBM15, MMP2, OR7C2, ATP1B3,
SPRING1, EFCAB3, FAM53C, RAPGEF2, CHCHD3, SP4, CCDC88A, PGP, GPR17, PDE9A, CNRIP1, SLIRP, KPNA2, ABHD17A, KRTAP20-1, FAIM2, UGT2B15, DSEL, VWDE, RSPH9, SMIM9, CCDC171, FAT2, OR10K1, FCMR,
NTM, PQBP1, ARSK, HERC6, TBX21, ZCCHC12, POLG2, BEND5, HS1BP3, GATAD2B, EXOC6, HSP90AB1, PPIAL4G, OR9I1, CLHC1, ZNF648, GOLGB1, BAG4, PADI3, GOSR1, TENT5D, ROS1, INTS13, SCG2, HOXA13,
TRIM32, DSTYK, ANGPTL8, DCAF8L2, BBS4, SPIRE2, MYB, VTI1B, ODF4, SERPINE3, DCK, ANKRD9, PAPPA, CACYBP, SUPT20H, FAM228A, HOXD10, IL24, PRKAG1, TMCC2, C16orf46, RFPL1, TMEM266, CDH24, ACBD4,
TAS2R10, PDE4D, ALDH4A1, KIF17, MEN1, AGRN, PCGF5, RPE65, SLC7A13, TBC1D10C, STAB2, OR2G2, CLEC16A, HGD, DENND2B, GNB1, PRCC, TBL1XR1, TNKS, SPATA45, SOBP, STX2, MLC1, TADA2B, ALDH16A1,
LIN9, TMEM143, AVIL, TBC1D31, DYNLT5, UBAP1L, CYP4F2, GALNT4, HOXD13, WIPF2, VWA8, GNG12, FXYD5, NUDT22, PTDSS1, MRPS7, AKR1C2, SNTB2, SIGLEC1, GBP2, HSD17B12, BPNT2, ZNF98, RBPMS2, FRZB,
TOR1A, CLDN2, HACD4, PLIN2, BLOC1S4, ISG15, ELOF1, NIPAL2, VANGL1, MMP8, FGA, TIGD4, FAM110A, SPPL2A, GDA, PFN3, MYO5A, TMEM91, ZSCAN18, EED, DNAL1, TBC1D10B, GUCA1C

Set: KML1
Germinal Center B-Cell Type cell line (Cancer Dependency Map)
Link: https://depmap.org/portal/cell_line/ACH-001539
